SLC31A1 (Homo sapiens): relations recorded in curated interaction databases

SLC31A1 interacts with ABCB8 (BioGRID) [PMID 33961781]; ABHD18 (BioGRID) [PMID 33961781]; ACAD10 (BioGRID) [PMID 33961781]; ACP2 (BioGRID) [PMID 33961781]; ACSL4 (BioGRID) [PMID 33961781]; ACVR2A (BioGRID) [PMID 33961781]; ACVR2B (BioGRID) [PMID 33961781]; ADCK1 (BioGRID) [PMID 33961781]; ADCY6 (BioGRID) [PMID 33961781]; AGAP3 (BioGRID) [PMID 33961781]; AGBL5 (BioGRID) [PMID 33961781]; AMMECR1 (BioGRID) [PMID 33961781]; APBA2 (BioGRID) [PMID 33961781]; APBA3 (BioGRID) [PMID 33961781]; ARF5 (BioGRID) [PMID 33961781]; ARHGEF39 (BioGRID) [PMID 33961781]; ARL13B (BioGRID) [PMID 33961781]; ARL17A (BioGRID) [PMID 33961781]; ARL17B (BioGRID) [PMID 33961781]; ARRB2 (BioGRID) [PMID 33961781]; ATP2C1 (BioGRID) [PMID 33961781]; AURKA (BioGRID) [PMID 33961781]; AXL (BioGRID) [PMID 33961781]; B3GAT3 (BioGRID) [PMID 33961781]; BMPR1A (BioGRID) [PMID 33961781].
SLC31A1 interacts with BRIP1 (BioGRID) [PMID 33961781]; C2orf72 (BioGRID) [PMID 33961781]; CC2D1A (BioGRID) [PMID 33961781]; CCS (BioGRID) [PMID 24297923]; CD320 (BioGRID) [PMID 33961781]; CD70 (IntAct/BioGRID) [PMID 28514442, 33961781]; CD81 (IntAct) [PMID 32900848]; CDC42BPA (BioGRID) [PMID 33961781]; CDC42BPB (BioGRID) [PMID 33961781]; CDK7 (BioGRID) [PMID 36042349]; CEP295 (BioGRID) [PMID 33961781]; CEP57 (BioGRID) [PMID 33961781]; CERK (BioGRID) [PMID 33961781]; CISD2 (BioGRID) [PMID 33961781]; CSNK1G3 (BioGRID) [PMID 33961781]; CTU1 (BioGRID) [PMID 33961781]; CYB5R1 (BioGRID) [PMID 33961781]; CYP51A1 (BioGRID) [PMID 33961781]; DAB2IP (BioGRID) [PMID 33961781]; DCAF15 (BioGRID) [PMID 33961781]; DDR1 (BioGRID) [PMID 33961781]; DDX11 (BioGRID) [PMID 33961781]; DENND6A (BioGRID) [PMID 33961781]; DGKZ (BioGRID) [PMID 33961781]; DHODH (BioGRID) [PMID 33961781].
SLC31A1 interacts with DIP2A (BioGRID) [PMID 33961781]; DIP2B (BioGRID) [PMID 33961781]; DLG1 (BioGRID) [PMID 33961781]; DNAH14 (BioGRID) [PMID 33961781]; DPH1 (BioGRID) [PMID 33961781]; DSTYK (BioGRID) [PMID 33961781]; DTL (BioGRID) [PMID 33961781]; DTWD1 (BioGRID) [PMID 33961781]; ELP3 (BioGRID) [PMID 33961781]; ENDOG (BioGRID) [PMID 33961781]; ERBB3 (IntAct/BioGRID) [PMID 26186194, 28514442, 33961781]; ESCO2 (BioGRID) [PMID 33961781]; EXD2 (BioGRID) [PMID 33961781]; FAR2 (BioGRID) [PMID 33961781]; FBXL17 (BioGRID) [PMID 33961781]; FBXL19 (BioGRID) [PMID 33961781]; FMN2 (BioGRID) [PMID 33961781]; FOXM1 (BioGRID) [PMID 33961781]; GAK (BioGRID) [PMID 33961781]; GRK6 (BioGRID) [PMID 33961781]; GUCD1 (BioGRID) [PMID 33961781]; HBS1L (BioGRID) [PMID 33961781]; HELZ2 (BioGRID) [PMID 33961781]; HNF4A (BIND) [PMID 14988562]; HNRNPL (BioGRID) [PMID 28611215].
SLC31A1 interacts with HSDL1 (BioGRID) [PMID 33961781]; IL1RAP (BioGRID) [PMID 33961781]; INPP4B (BioGRID) [PMID 33961781]; KLHDC10 (BioGRID) [PMID 33961781]; KLHDC3 (BioGRID) [PMID 33961781]; L2HGDH (BioGRID) [PMID 33961781]; LAMTOR5 (BioGRID) [PMID 35271311]; LGALS8 (IntAct/BioGRID) [PMID 26186194, 28514442, 33961781]; LGR4 (BioGRID) [PMID 33961781]; LIMK2 (BioGRID) [PMID 33961781]; LIN54 (BioGRID) [PMID 33961781]; LIN7C (BioGRID) [PMID 33961781]; MAP3K21 (BioGRID) [PMID 33961781]; MARK4 (BioGRID) [PMID 33961781]; MAX (BIND) [PMID 12808131]; MCM10 (BioGRID) [PMID 33961781]; MEAK7 (BioGRID) [PMID 33961781]; MOV10 (BioGRID) [PMID 22658674]; MPP7 (BioGRID) [PMID 33961781]; MRM2 (BioGRID) [PMID 33961781]; MTARC2 (BioGRID) [PMID 33961781]; MTMR1 (BioGRID) [PMID 33961781]; MTOR (BioGRID) [PMID 33961781]; MYC (BIND) [PMID 12808131]; MYO9A (BioGRID) [PMID 33961781].
SLC31A1 interacts with MZB1 (BioGRID) [PMID 33961781]; NCR3LG1 (IntAct/BioGRID) [PMID 28514442, 33961781]; NEDD4L (BioGRID) [PMID 34278744]; NEIL3 (BioGRID) [PMID 33961781]; NISCH (BioGRID) [PMID 33961781]; NIT1 (BioGRID) [PMID 33961781]; NMD3 (BioGRID) [PMID 33961781]; NMT2 (BioGRID) [PMID 33961781]; NSDHL (BioGRID) [PMID 33961781]; NSUN3 (BioGRID) [PMID 33961781]; NUS1 (BioGRID) [PMID 33961781]; NXF1 (BioGRID) [PMID 22658674]; OSMR (BioGRID) [PMID 33961781]; PDE2A (BioGRID) [PMID 33087821]; PDPK1 (BioGRID) [PMID 33961781]; PEAK1 (BioGRID) [PMID 33961781]; PHGDH (BioGRID) [PMID 33961781]; PI4K2A (BioGRID) [PMID 33961781]; PI4K2B (BioGRID) [PMID 33961781]; PIK3CA (BioGRID) [PMID 33961781]; PIK3R1 (BioGRID) [PMID 33961781]; PIK3R2 (BioGRID) [PMID 33961781]; PIK3R3 (BioGRID) [PMID 33961781]; PLD1 (BioGRID) [PMID 33961781]; PLEKHG4 (BioGRID) [PMID 33961781].
SLC31A1 interacts with PLEKHH3 (BioGRID) [PMID 33961781]; PLXDC2 (IntAct/BioGRID) [PMID 28514442, 33961781]; PMS1 (BioGRID) [PMID 33961781]; POGZ (BioGRID) [PMID 33961781]; POLD1 (BioGRID) [PMID 33961781]; PRIM1 (BioGRID) [PMID 33961781]; PRIM2 (BioGRID) [PMID 33961781]; PRORP (BioGRID) [PMID 33961781]; PTPRD (BioGRID) [PMID 33961781]; PUSL1 (BioGRID) [PMID 33961781]; RAB13 (BioGRID) [PMID 33961781]; RAB4A (BioGRID) [PMID 33961781]; RELT (BioGRID) [PMID 33961781]; RETSAT (BioGRID) [PMID 33961781]; RHBDF2 (BioGRID) [PMID 33961781]; RIGI (BioGRID) [PMID 32513696]; RTEL1 (BioGRID) [PMID 33961781]; SAR1B (BioGRID) [PMID 33961781]; SBF1 (BioGRID) [PMID 33961781]; SBF2 (BioGRID) [PMID 33961781]; SEC23IP (BioGRID) [PMID 33961781]; SHB (BioGRID) [PMID 33961781]; SLC12A4 (BioGRID) [PMID 33961781]; SLC12A7 (BioGRID) [PMID 33961781]; SLC25A31 (BioGRID) [PMID 33961781].
SLC31A1 interacts with SLC30A1 (BioGRID) [PMID 33961781]; SLC31A2 (BioGRID) [PMID 33961781]; SLC5A6 (BioGRID) [PMID 33961781]; SMG8 (BioGRID) [PMID 33961781]; SNAP47 (BioGRID) [PMID 33961781]; SNRK (BioGRID) [PMID 33961781]; SNX9 (BioGRID) [PMID 35271311]; ST3GAL2 (BioGRID) [PMID 33961781]; ST3GAL4 (BioGRID) [PMID 33961781]; STX7 (IntAct/BioGRID) [PMID 26186194, 28514442, 33961781]; TAF1 (BIND) [PMID 12808131]; TAF6L (BioGRID) [PMID 33961781]; TASOR (BioGRID) [PMID 33961781]; THAP11 (BioGRID) [PMID 33961781]; TM4SF5 (BioGRID) [PMID 33961781]; TMEM151A (BioGRID) [PMID 33961781]; TMEM200A (BioGRID) [PMID 33961781]; TMPRSS11B (IntAct/BioGRID) [PMID 28514442, 33961781]; TRAPPC10 (BioGRID) [PMID 33961781]; TRAPPC6B (BioGRID) [PMID 33961781]; TRAPPC9 (BioGRID) [PMID 33961781]; TRIM25 (BioGRID) [PMID 29117863]; TTC31 (BioGRID) [PMID 33961781]; UBE3D (BioGRID) [PMID 33961781]; USP30 (BioGRID) [PMID 33961781].
SLC31A1 interacts with USP32 (BioGRID) [PMID 33961781]; WASF2 (BioGRID) [PMID 35271311]; WDR44 (BioGRID) [PMID 33961781]; WDR76 (BioGRID) [PMID 33961781]; WNT5A (BioGRID) [PMID 33961781]; XRCC3 (BioGRID) [PMID 33961781]; ZNF268 (BioGRID) [PMID 33961781]; ZNF592 (BioGRID) [PMID 33961781]; ZNF598 (BioGRID) [PMID 33961781]; ZRANB1 (BioGRID) [PMID 35944360]; ZRANB3 (BioGRID) [PMID 33961781].